Set: positive regulation of signal transduction
Species: Homo sapiens
Database: Harmonizome dataset GO Biological Process Annotations 2023
Description: Any process that activates or increases the frequency, rate or extent of signal transduction. (Gene Ontology, GO_0009967)
Link: http://amigo.geneontology.org/amigo/term/GO_0009967
Set type: biological process
Association: gene-biological process associations from curated gene annotations
Measurement: association by literature curation

Genes (267):
CTSL ITGA5 ASXL1 CHRNA7 HIF1A DCDC2 IL7 GRIN1 SPIN1 PTK2B NID1 UCHL5 RMP64 VEGFA CD226 MACF1 CTBP2 NKX3-1 CCBE1 IL6 HTT SMOC2 YAP1 ZRANB1 UBE2N
LAMC1 ITGB1BP1 GLI1 LAMB1 CD80 FLNA CRBN SULF2 BAX DEPDC1B CNTN1 KLK5 CTSV SALL1 PDCL GPER1 DLG5 GRIN2A RSPO4 TSPAN5 TGFBR1 PRKCA ROBO1 GAS6 LAMA2
SHANK1 GH1 DHH NECAB2 NRXN1 TEDC2 TTC23 ATP6AP2 LY86 SORL1 TSLP SMARCB1 NLGN1 TNXB CUX2 POGLUT1 DACT1 STAT3 TPD52L1 BMP2K KLF2 BDNF HHEX MYORG GPS2
GHRH GRB10 STX1B TERT RIMS1 LAMA1 IL7R NOD2 F7 LGR6 TEDC1 ZMIZ1 CD180 LAMB2 NLGN3 RPS3 TNFSF11 SIRT1 UBE2V1 SHH LOXL3 MYO1C ARMC9 STK36 ITGB3
ATP6V1C2 TRAF7 NELL1 PRKCZ NOTCH2NLA RSPO1 DSTYK TEK NETO1 MGAT5 RXRB CD74 SPRING1 FAS TNFAIP3 VWF WNT1 TSPAN14 GRIN2B PHB1 BMP6 PTEN KIF7 FGFBP3 ASXL2
TRIM44 GRIN2D SCIMP RBPJ P2RY6 ATP6V0C PDE6H MESP1 PRKD2 WNT7A LANCL2 CTSH CRLF2 LIMS1 IL6ST TUBD1 APEX1 TXNDC15 TM2D3 FGF1 SFRP1 NPTN IGF2 PRKCI LIMS2
EPN2 XBP1 RSPO3 RAB34 JCAD CLEC6A KLK6 IGF1 LMO3 TRIM39 SHANK3 LOC100996717 CITED2 SKI LOC100996763 EVC DRC4 VTN ADIPOQ SORBS1 SRC PTGIS RIMS2 IFNB1 HOMER1
ILK C1QTNF12 CAV2 TMEM108 CTSS NOS3 ENHO THRB CD63 GRIN2C TGFB1 DLL4 AXL VPS35 JAG2 PIK3R1 EMP2 BAK1 NLGN2 IRS1 CSNK2A1 RSPO2 CDC73 CRADD CTSK
IHH CDKN2AIP C3 RWDD3 ARNT DAB2IP SASH1 SLC2A4 PHIP TREM2 TLR2 SMARCA4 SNW1 AGPAT1 ERFE GATA3 PTPN11 MT3 PKD2 GKAP1 ADAMTS3 PTPRC PRKCB KANK1 DMTN
DRD3 DISC1 PDE6G ERN1 MN1 KLK14 JAG1 GHRL LY96 RELN CYP27B1 AGPAT2 WLS ZDHHC5 SNX5 TP63 PIH1D1 DLG4 RXRA LRRK2 ING5 INS AAK1 IL1B ZBTB7B
TRIM16 GHRHR CDH3 BMP2 ITGAV CIBAR1 FGFR2 SLC39A14 SULF1 JAK2 ESM1 PDCD10 CCN3 ULK3 TGFB2 MBD5 DLL1
